GO term: transmembrane transporter activity
Species: Saccharomyces cerevisiae S288C
Database: Gene Ontology annotations
Description: Enables the transfer of a substance, usually a specific substance or a group of related substances, from one side of a membrane to the other.
Identifier: GO:0022857
Parent terms: is a transporter activity
Child terms with annotated genes: amine transmembrane transporter activity (2); water transmembrane transporter activity (5); monoatomic ion transmembrane transporter activity (174); antimonite transmembrane transporter activity (1); arsenite transmembrane transporter activity (1); nitrate transmembrane transporter activity (1); carbohydrate transmembrane transporter activity (29); polyol transmembrane transporter activity (6); amino acid transmembrane transporter activity (50); polyamine transmembrane transporter activity (12); urea transmembrane transporter activity (1); nucleobase transmembrane transporter activity (7); choline transmembrane transporter activity (1); efflux transmembrane transporter activity (8); iron chelate transmembrane transporter activity (6); organophosphate ester transmembrane transporter activity (30); quaternary ammonium group transmembrane transporter activity (3); alcohol transmembrane transporter activity (3); nucleobase-containing compound transmembrane transporter activity (29); passive transmembrane transporter activity (46); active transmembrane transporter activity (163); macromolecule transmembrane transporter activity (37); oligopeptide transmembrane transporter activity (10); xenobiotic transmembrane transporter activity (10); carboxylic acid transmembrane transporter activity (61); modified amino acid transmembrane transporter activity (6); vitamin transmembrane transporter activity (6); lipid transmembrane transporter activity (5); azole transmembrane transporter activity (12); carbohydrate derivative transmembrane transporter activity (26); sulfur compound transmembrane transporter activity (24); peptide transmembrane transporter activity (4)
Aspect: molecular function
Evidence codes: IBA biological aspect of ancestor; IDA direct assay; IEA electronic annotation; IGI genetic interaction; IMP mutant phenotype; ISM sequence model; ISS sequence or structural similarity

Genes annotated directly (22):
- ADY2 (Ady2p): enables, IBA; IEA
- ALR1 (Mg(2+) transporter ALR1): enables, IMP PMID:9430719; IEA
- ALR2 (putative Mg(2+) transporter ALR2): enables, IMP PMID:9430719; IEA
- ATO2 (putative ammonium permease ATO2): enables, IBA; IEA
- ATO3 (putative ammonium permease ATO3): enables, IBA; IEA
- AVT5 (amino acid transporter): enables, ISS PMID:11274162
- BIO5 (Bio5p): enables, IDA PMID:10333520; IEA; IBA
- CIN10 (Cin10p): enables, IEA; ISS PMID:17587872
- HOL1 (Hol1p): enables, IMP PMID:8955402; IEA; IBA
- PDR12 (ATP-binding cassette multidrug transporter PDR12): enables, IDA PMID:10419965
- SMF1 (divalent metal ion transporter SMF1): enables, IDA PMID:10574989
- SMF2 (divalent metal ion transporter SMF2): enables, IDA PMID:10574989
- SMF3 (putative divalent metal ion transporter SMF3): enables, ISS PMID:10930410
- THI73 (Thi73p): enables, IEA; IBA; ISS PMID:10869563
- VPS73 (putative sugar transporter): enables, IEA; ISS PMID:17587872
- VVS1 (Vvs1p): enables, IEA; ISS PMID:17587872
- YDL199C (uncharacterized protein): enables, IEA; ISS PMID:17587872
- YFL040W (uncharacterized protein): enables, IEA; ISS PMID:17587872
- YMC1 (organic acid transporter): enables, IGI with ODC2 PMID:16140254; IGI with ODC1 PMID:16140254; ISS PMID:16140254
- YMC2 (organic acid transporter): enables, IGI with ODC2 PMID:16140254; IGI with ODC1 PMID:16140254; IEA
- YOL162W (uncharacterized protein): enables, ISM PMID:16118182
- YOL163W (uncharacterized protein): enables, ISM PMID:16118182

Genes annotated directly: enables, IEA; IBA (25):
AQR1, AZR1, ESBP6, GIT1, HNM1, MCH2, MCH4, MCH5, PHO84, PNS1, QDR1, QDR2, SEO1, SGE1, SOA1, TNA1, TPN1, TPO1, UGA4, VBA3, VBA5, VHT1, YCR023C, YHK8, YJL163C

Genes annotated directly: enables, IEA (83):
YCF1, MAL11, HXT7, STL1, VHC1, JEN1, HXT10, NRT1, FCY21, QDR3, ATR1, DIP5, YJR124C, ARR3, AMF1, HXT15, TPO3, THI7, ALP1, SLY41, BPT1, NCR1, DAL4, HXT1, PHO90,
YHL008C, FUI1, FLR1, VBA2, GEX1, ATR2, SNF3, HXT13, MPH2, BSC6, TPO2, TPO4, FCY2, GAL2, PRM10, PTR2, ITR2, THI72, HXT11, MCH1, HXT16, PHO87, VBA4, MAL31, ARN2,
FEN2, YMR155W, TIM23, HXT2, LYP1, HXT17, MPH3, HXT9, HXT5, RGT2, FCY22, YJL107C, DTR1, DUR3, PUT4, MUP1, HXT14, ENB1, FUR4, HXT3, GEX2, HXT4, HXT8, VBA1, MUP3,
YCT1, DAL5, CAN1, ITR1, HIP1, HXT6, PHO91, FMP42

Genes annotated directly: enables, IBA (10):
FSF1 YDR338C VSB1 SAL1 ORT1 TPO5 OAC1 MAM3 ERC1 HFL1

Further genes annotated to more specific terms (272):
TIM17, YPQ2, PDR5, KCH1, ATP5, PXA2, SIT1, TOM70, COX2, PDR15, ERS1, TPC1, FAT1, SAM50, HVG1, POR1, SYG1, ENA2, AVT3, ATP2, YLL053C, VMA11, VMA8, SEC61, YBT1,
SSY1, TRK2, FTH1, TIM50, ATG22, CCH1, COX3, ADP1, MEX67, YHM2, PEX2, TIM11, QCR7, PHO89, ENA5, TIM12, ATX2, AVT7, AAC3, AI5_ALPHA, SUL1, STV1, VMA6, MDL2, YKE4,
AQY3, AGP1, ATP3, MPC2, COX12, PEX10, PDR18, PMA2, VMA4, CYT1, PET8, SSH1, RSN1, TIM54, ATM1, SEC63, AI3, ZRG17, CTR2, VMA13, PET9, QCR2, PDR11, SSU1, YEA4,
POR2, AVT1, SEC66, AVT6, AGC1, MNR2, COX5A, HEM25, GAP1, AGP3, ATP16, COR1, YOR365C, OLI1, ACL4, FEX1, COX4, VMA1, BAP2, AYR1, AVT4, YGL114W, ATP7, FLC2, TAT1,
MRS4, ARN1, SFC1, FEX2, COX5B, AGP2, VPH1, CCC1, GET2, PEX13, GDT1, MME1, ATP4, AVT2, ANT1, AUS1, GGC1, MEP2, NHA1, TOK1, VMA16, SPO75, TOM71, FLC3, ATP17,
ZRT3, FUN26, ZRT2, RIP1, DIC1, BXI1, KHA1, HSP104, FPS1, TIM22, LEU5, YBR220C, MPC1, RIM2, PRM6, PHM7, VCX1, VMA3, TIM18, SUL2, TRK1, PIC2, YEA6, ENA1, COX8,
RTC2, BCS1, SPF1, GNP1, NHX1, GEF1, PFK2, STE6, VMA2, TOM5, QCR8, OPT2, YJL193W, FET4, SEC72, CSC1, ATP19, YPR003C, VMA7, YPR170W-B, PXA1, BOR1, CTR3, MFM1, VOA1,
ATP1, CCC2, HUT1, MRX20, YPQ1, MID1, SSS1, MIR1, MMP1, AAC1, COX1, ATP15, COX9, PEX14, MRS3, QCR10, TOM6, PFK1, PMA1, PEX17, NFT1, CRC1, PMC1, WSC4, YMD8,
SBH1, FLX1, COX13, QCR9, MEP3, ODC2, MPC3, KAR2, TOM40, FLC1, MEP1, COX6, YOR1, TOM20, COX7, AI2, ZRC1, TAT2, MIM1, COT1, CSG2, FET3, CTP1, MMT2, YPK9,
SEC62, MDL1, PMR1, CTR1, QCR6, VNX1, PDR10, PEX12, RCH1, FTR1, ATP14, MMT1, ATP20, YCX1, OPT1, VMA5, VMA9, TOM22, VRG4, VMR1, PCA1, BAP3, SAM3, YBR219C, AQY2,
ILT1, YIA6, AI4, COB, MRS2, UGO1, GET1, RSB1, ODC1, AQY1, MSC2, ECM27, ATP6, MRX21, ATP8, VMA10, TOM7, YOL075C, SNQ2, YVC1, ZRT1, ATP18
